Relations of Homo sapiens SCN5A in MSigDB transcription factor motif sets, through Pathway Commons

SCN5A has its expression controlled by EGR2; EGR3; ESRRA; JUN; MAZ; MYB; MYOD1; REPIN1; SF1; SP3; TAL1; TCF3; TFAP2A; TFAP2C; ZEB1.